Regulation of innate immune responses to cytosolic DNA
Rattus norvegicus, Reactome, Enrichment Map gene sets

Identifier: 10186099
Note: members projected from human orthologs

Genes (13):
Ubc Ubb Ddx41 Rps27a Trim56 Dtx4 Sting1 Trim32 Ubbl1 Irf3 Nlrp4 Tbk1 Trim21
